Organism: Homo sapiens
Source: DSigDB
Evidence: PubChem bioassay activity

Targets (88):
- ABHD5 (abhydrolase domain containing 5, lysophosphatidic acid acyltransferase): IC50 6.443 uM
- ADRB2 (adrenoceptor beta 2)
- APAF1 (apoptotic peptidase activating factor 1): IC50_Mean 0.549 uM
- APLNR (apelin receptor)
- APP (amyloid beta precursor protein)
- ATAD5 (ATPase family AAA domain containing 5): Potency 7.3078 uM
- ATG4B (autophagy related 4B cysteine peptidase): IC50_Mean 1.25 uM
- ATXN2 (ataxin 2): Potency 2.8184 uM
- BLM (BLM RecQ like helicase): Potency 19.9526 uM
- CASP3 (caspase 3): IC50_Mean 0.903 uM
- CASP6 (caspase 6)
- CASP9 (caspase 9): IC50_Mean 0.903 uM
- CFTR (CF transmembrane conductance regulator)
- COPS5 (COP9 signalosome subunit 5)
- CYP2C19 (cytochrome P450 family 2 subfamily C member 19)
- CYP2C9 (cytochrome P450 family 2 subfamily C member 9)
- DNMT1 (DNA methyltransferase 1)
- DRD2 (dopamine receptor D2)
- DRD3 (dopamine receptor D3)
- EPAS1 (endothelial PAS domain protein 1)
- GALK1 (galactokinase 1): Potency 1.8818 uM; Potency 3.1623 uM
- GAPDH (glyceraldehyde-3-phosphate dehydrogenase): Potency 1.122 uM
- GRK2 (G protein-coupled receptor kinase 2)
- GSTO1 (glutathione S-transferase omega 1)
- HCRTR1 (hypocretin receptor 1)
- IDH1 (isocitrate dehydrogenase (NADP(+)) 1): Potency 0.92 uM
- IL1B (interleukin 1 beta)
- ITGAM (integrin subunit alpha M)
- ITGB2 (integrin subunit beta 2)
- JAK2 (Janus kinase 2)
- KLF5 (KLF transcription factor 5)
- LYPLA1 (lysophospholipase 1)
- LYPLA2 (lysophospholipase 2)
- MAPT (microtubule associated protein tau): Potency 3.1623 uM
- MDM2 (MDM2 proto-oncogene)
- MDM4 (MDM4 regulator of p53)
- MITF (melanocyte inducing transcription factor)
- NCOA1 (nuclear receptor coactivator 1)
- NCOA2 (nuclear receptor coactivator 2)
- NCOA3 (nuclear receptor coactivator 3)
- NCOR2 (nuclear receptor corepressor 2): IC50 1.839 uM
- NFE2L2 (NFE2 like bZIP transcription factor 2): Potency 18.3564 uM
- NOD1 (nucleotide binding oligomerization domain containing 1)
- NOD2 (nucleotide binding oligomerization domain containing 2)
- NPSR1 (neuropeptide S receptor 1): Potency 3.1623 uM
- NPY1R (neuropeptide Y receptor Y1)
- NPY2R (neuropeptide Y receptor Y2)
- NR2E3 (nuclear receptor subfamily 2 group E member 3)
- NR2F2 (nuclear receptor subfamily 2 group F member 2)
- NR5A2 (nuclear receptor subfamily 5 group A member 2)
- OPRD1 (opioid receptor delta 1)
- OPRM1 (opioid receptor mu 1)
- P4HB (prolyl 4-hydroxylase subunit beta)
- PADI4 (peptidyl arginine deiminase 4)
- PAFAH1B2 (platelet activating factor acetylhydrolase 1b catalytic subunit 2)
- PAFAH1B3 (platelet activating factor acetylhydrolase 1b catalytic subunit 3)
- PAFAH2 (platelet activating factor acetylhydrolase 2)
- PHOSPHO1 (phosphoethanolamine/phosphocholine phosphatase 1)
- PLCG1 (phospholipase C gamma 1): IC50 6.372 uM
- PLIN5 (perilipin 5): IC50 6.443 uM
- PLK1 (polo like kinase 1)
- POLH (DNA polymerase eta): Potency 2.5119 uM
- POLI (DNA polymerase iota): Potency 0.7079 uM
- PPARG (peroxisome proliferator activated receptor gamma): IC50 1.839 uM
- PPME1 (protein phosphatase methylesterase 1)
- PPP1CA (protein phosphatase 1 catalytic subunit alpha)
- PREPL (prolyl endopeptidase like)
- PRNP (prion protein (Kanno blood group))
- PTGER2 (prostaglandin E receptor 2)
- PTPN5 (protein tyrosine phosphatase non-receptor type 5)
- S1PR1 (sphingosine-1-phosphate receptor 1): IC50 5.02 uM
- S1PR4 (sphingosine-1-phosphate receptor 4): IC50 2.029 uM
- SAE1 (SUMO1 activating enzyme subunit 1)
- SENP6 (SUMO specific peptidase 6)
- SENP7 (SUMO specific peptidase 7)
- SENP8 (SUMO peptidase family member, NEDD8 specific)
- SMAD3 (SMAD family member 3): Potency 1.122 uM
- TDP1 (tyrosyl-DNA phosphodiesterase 1): Potency 0.5174 uM; Potency 0.5805 uM
- TDP2 (tyrosyl-DNA phosphodiesterase 2): IC50 1.907 uM
- TNF (tumor necrosis factor)
- TNFRSF10B (TNF receptor superfamily member 10b)
- TNFSF10 (TNF superfamily member 10)
- UBA2 (ubiquitin like modifier activating enzyme 2)
- UBE2I (ubiquitin conjugating enzyme E2 I)
- UCHL5 (ubiquitin C-terminal hydrolase L5)
- USP1 (ubiquitin specific peptidase 1): Potency 1.0 uM
- VCP (valosin containing protein)
- VDR (vitamin D receptor): Potency 3.1623 uM; Potency 3.6626 uM; Potency 5.9728 uM; Potency 10.0 uM

Compound: 9,10-Phenanthrenequinone
